# L-tyrosine biosynthetic process

Organism: Dictyostelium discoideum
Source: Gene Ontology annotations
Aspect: biological process
Evidence codes: IDA direct assay

The chemical reactions and pathways resulting in the formation of tyrosine, an aromatic amino acid, 2-amino-3-(4-hydroxyphenyl)propanoic acid.

Genes annotated directly (1):
- pah (phenylalanine 4-monooxygenase): involved in, IDA PMID:18835579

Identifier: GO:0006571
Synonyms: tyrosine anabolism; tyrosine biosynthesis; tyrosine formation; tyrosine synthesis
Parent terms: is a aromatic amino acid biosynthetic process; is a erythrose 4-phosphate/phosphoenolpyruvate family amino acid biosynthetic process
